MP:0001195 flaky skin
Mus musculus, Enrichr library MGI Mammalian Phenotype 2017

Set type: genes associated with a phenotype

Genes (13):
Cebpa, Cyp7a1, Ebp, Errfi1, Flg, Hr, Krt10, Lmna, Nfkbia, Pou3f2, Dsc1, Scd1, Spink5
